# Frizzled/secreted frizzled-related protein

Organism: Homo sapiens
Source: Harmonizome dataset InterPro Predicted Protein Domain Annotations
Set type: protein domain
Association: protein-protein domain associations by sequence similarity to domain signatures
Measurement: association by computational motif search

Genes (16):
FRZB, FZD1, FZD10, FZD2, FZD3, FZD4, FZD5, FZD6, FZD7, FZD8, FZD9, SFRP1, SFRP2, SFRP4, SFRP5, SMO

Link: https://www.ebi.ac.uk/interpro/entry/IPR015526
